Compound: PMPA (NMDA antagonist)
Species: Homo sapiens
Database: Probes & Drugs

Targets (8):
- GRIN1 (glutamate ionotropic receptor NMDA type subunit 1): biochemical pActivity 6.5
- GRIN2A (glutamate ionotropic receptor NMDA type subunit 2A): biochemical pActivity 6.5
- GRIN2B (glutamate ionotropic receptor NMDA type subunit 2B): biochemical pActivity 6.5
- GRIN2C (glutamate ionotropic receptor NMDA type subunit 2C): biochemical pActivity 6.5
- GRIN2D (glutamate ionotropic receptor NMDA type subunit 2D): biochemical pActivity 6.5
- GRIN3A (glutamate ionotropic receptor NMDA type subunit 3A): biochemical pActivity 6.5
- GRIN3B (glutamate ionotropic receptor NMDA type subunit 3B): biochemical pActivity 6.5
- MAPT (microtubule associated protein tau): biochemical pActivity 4.5
